IZ in dorsomedial extrastriate cortex (V2)
Homo sapiens, Harmonizome dataset Allen Brain Atlas Prenatal Human Brain Tissue Gene Expression Profiles

Set type: tissue
Association: gene-tissue associations by differential expression of gene across tissues
Measurement: gene expression by microarray

High expression (867):
SMCR8, ARHGEF15, MYL10, PTPN4, C3orf49, DND1P1, RHO, OR6K3, HOXC4, KRTAP26-1, VHRT, P2RY12, HOXC6, DCDC2B, SLAMF8, ACY3, KRT17P5, CCDC163, CELA2A, POLR2A, POF1B, CD300C, TARM1, LOC284926, AFDN-DT,
NHERF2, PRR34, UTY, STAC2, CX3CR1, SPANXN3, LOC100131943, PROKR1, SNED1, OTUD7A, CCL25, CDA, ADA2, ZSCAN1, OTOF, VWCE, LAX1, SCRT2, ARHGAP42, TRIM72, PHGR1, TMEM185A, LOC100129852, NCKAP1, DCAF8L2,
RCSD1, BEST4, UPK3A, SPEM1, SLC6A19, FRG2C, COL4A1, MAS1L, NDOR1, HOXD9, INSYN2B, MT4, DIRC1, CCDC86, RNF44, IFNAR2, CDK15, CD7, OR51G1, MCHR2-AS1, LOC643438, SF3A3, BRWD3, KRTAP10-9, AMOTL1,
TMEM185B, KIAA1143, KLK2, OR4A47, C1QC, MYH13, APOL1, LOC643441, GUCA2B, TRIM63, ATP6V0E2, ZNF354A, OVCH2, LAMB2P1, SAMD10, KRTAP12-2, LCE1A, MAP1LC3C, OR13J1, TBC1D29P, PDLIM7, AKT1S1, TMEM258, MSGN1, CEACAM21,
NBPF11, PHF12, ZNF436-AS1, SFTPA1, SPINK8, IFNL2, MAFF, SIGMAR1, DUS1L, FPR1, GPRC5C, NBPF10, CRACR2B, LOC100129104, KRTAP10-11, MCUR1, SASH3, ZNF462, LYG2, SIGIRR, PPBP, UNCX, WDR77, CD101, HCN2,
TTLL12, WDR72, H3Y1, KATNAL1, LOC220077, GPATCH4, KRTAP6-3, MAPK8IP3, ADGRF1, PLEKHN1, SIGLEC9, RPL13P5, NBPF15, PRSS12, MEF2D, TTC16, ZNF678, APBB1IP, LOC100128843, TLR9, HCG9, RPL27A, TXLNGY, ZNF566, SHPK,
FCGR3A, NBPF8, MYH1, KCTD7, LOC441728, ZSWIM3, KCNH2, OR2D2, SORL1, KRTAP5-9, TPT1P13, RAB12, BTNL8, FAM153A, CTRB1, C19orf53, NBPF3, CLCN6, INHA, ZNF676, CD3E, LINC01548, CCSER1, LILRA1, RPL23AP64,
HCLS1, ZACN, ZBTB7C-AS2, GCNT1, GAPDHS, IL36A, SIGLEC14, PLA2G6, KRTAP5-8, OR10K1, SELPLG, C6orf47, ADM5, PEX26, SPATA2L, ACTL7B, NEXN-AS1, UBTFL1, RHOD, CCDC186, ANKRD33B, BIN2, POM121L1P, ILF2, BMS1P2,
PDE6A, AFAP1L1, TMEM214, PLLP, GOLGA2P3Y, LIF, LRCH4, KRTAP4-11, RELT, MAB21L2, C20orf141, GOLGA6L5P, RHOH, SP7, P2RY13, IL17A, FPR3, RHOB, ADM, SCGB2A2, ADORA3, GPT, LOC442572, FAM153B, KRT38,
ZBTB40, AOAH, GAGE12J, S1PR3, PIM3, SRARP, MYPOP, LOC100288367, SECISBP2, ESAM, HMGXB4, RPL37, PARP10, ARRB2, IL18BP, MYO1D, TREML1, YWHAEP5, PLXNA2, ZNF677, ABCA7, TMEM150B, PIAS1, IL1B, GLTPD2,
GPAT2, APOBEC3A, ZFR2, FAM124A, PCDHB9, CELSR3, PITX3, CNNM1, LOC199882, PRR35, OR6M1, OR4K2, LEMD2, CIB3, PIP5K1P1, KLRG1, CBFA2T2, OR11H12, GOLGA6L9, LCE2D, KDR, NXF3, SERPINE3, PNPLA2, MFSD2A,
TAS2R7, VSIR, ZFP41, OMP, DENND3, CCL20, NACC1, LAPTM5, GOLGA6L1, KCNK7, PAEP, PCSK4, CEACAM1, ZNF362, TAF3, KRTAP1-3, GIMAP1, SHOX, OR3A2, VAPB, FAM50B, CHMP3, SLCO2B1, MFSD2B, KLRC1,
LOXHD1, GATA5, GBP7, HOXD13, FTMT, KRT71, TNRC6A, FLJ21408, CSPG4, LINC00602, ZNF619, BEST2, OR7C2, B3GALT1, TNRC6B, KRTAP4-2, CLEC14A, OR2M3, ENTPD1, KRTAP19-5, IFNL3, LGALS9C, SYNJ2BP, OR4C11, SLC44A1,
F2RL1, FLJ38576, RPL23AP32, CD4, SAMSN1, HNRNPA1P60, PHOX2A, HIRIP3, STARD8, KLK9, WNK2, TRAK2, APCDD1L, RTN4RL1, ST6GALNAC1, KLF16, PAPPA2, FCGR1BP, TOR4A, APLN, TNF, UBE2O, MCCD1, NCF1C, UPB1,
ZNF879, CHPF, RNF168, WDR43, UACA, POU5F2, ILRUN, OR1L3, GALR3, NCOR1P1, IP6K2, GOLGA8J, PJVK, LOC729173, ANKRD19P, CYP1A2, SEC63, ST14, GNL3L, SPANXB1, CLDN8, ADRB2, RPL3L, DTX2, TTC28,
NDST1, GPRC5D, GIMAP6, GAPT, CASP10, LOC389834, GPR157, DHRS9, BGN, CLEC1B, RBPJP6, GPR119, GPHA2, TM4SF18, LCP1, RLF, RHBDF2, SLC17A4, IKZF1, OXLD1, GRHL2, PTMS, KLRD1, TOMM20L, KRTAP5-10,
CASC3, KHDC1L, PSME3, CSF1R, FBXL14, FOXD2-AS1, LOC283588, HNRNPU, LOH12CR2, MUCL1, SLAMF6, CARD6, ARHGDIB, SPHK2, ACVRL1, DPY19L1, ZXDB, CD93, USP54, RRM2B, OR4X1, WBP2, C3, ZNF366, ZNF385A,
SEMA3C, ADGRF5P2, DMWD, NBPF22P, IL10RB, HSFX1, CLEC9A, IL16, KPRP, KRT6C, SBF1P1, SMC1A, MYBPC3, HAVCR2, ADIPOQ, TMEM175, SHANK2-AS3, HELB, BRI3, GIMAP8, TENM4, SLC36A3, RPRML, NOC2L, SP100,
OR6K6, KLHL28, LPAR5, GPR34, HCST, DEGS1, CLDN4, SF3A2, STRA6, MIR646HG, CCDC42, LAT2, PLA2G15, DCAF10, FAM110D, ZNF99, TSPAN10, MNMIP1, CIDEA, PDGFRA, P2RY8, IDUA, HIC1, ROBO4, PABPC1P2,
LOC644083, ZNF283, KRTAP4-1, NUMB, GMFG, ARHGAP25, ANP32AP1, ABCG2, LAIR1, LCE1D, PTPRB, SCAF1, VANGL2, RGS1, ATP7B, TIGD1, GGA2, CRACR2A, DLGAP3, LOC643630, OR8U1, STK10, PTPN11, VSTM5, SOWAHB,
ECM1, SUCNR1, TNFSF13B, MUC3A, TIAM1, TTTY14, FSCB, LOC100132977, NCCRP1, ANXA2R, CDR1, DRC5, PHF8, CLDN14, OLR1, C1orf162, KRT32, FGF3, STRN4, ZFP3, TNFRSF8, COL6A5, ADGRF5, PNLDC1, GZMM,
SFSWAP, LUC7L3, ZNF782, DLG4, TBX1, CLDN19, NRIP2, IL27, STING1, LST1, LUC7L2, LOC401242, VAV2, NKX2-8, SLC4A5, ZNF496, IGSF6, YIPF2, CASP8, CMTM7, TLR7, ARHGAP9, ROCK1, PAX1, JUND,
GPR150, SLC9A3, LARGE2, HELT, FAM228A, MPEG1, KLF10, HIC2, ARL14, MSL2, KRTAP5-3, SAXO1, TEX46, CRYBB1, SLC22A23, CARD9, CCL22, GPR35, KRTAP5-6, SYCP1, ART3, IL17RE, IL4R, IGSF9B, GPHB5,
ANP32BP1, HERPUD2, ZBTB22, WT1-AS, CLUHP3, TRIM15, CD86, DAZ1, VPS37B, TMEM109, TAS2R1, MRPL52, AFDN, VSIG4, DLST, ALOX5AP, FCGR1A, VRK2, SMPX, GRN, AIF1, ABHD6, CD300LD-AS1, DSCR10, KRTAP19-2,
CCR1, SOBP, TRIM41, MYOZ3, KRTAP21-1, CXCL8, GBP4, YY2, GIT1, MAP4K4, TMEM40, FOXL2, KRTAP10-8, GABRQ, MAST1, NOXRED1, RPL36, CIMIP1, DSP, OAS2, ESM1, HPD, NSG1, CYLC1, LOC728637,
LOC100131479, SMR3A, ZNF480, PTPRCAP, GAGE6, FLT1, PDX1, MYL4, MIR124-1HG, ZEB1, PLA2G4A, ADAM28, FHIT, CAVIN2, KIF1C, BEND3P3, FOXQ1, ACSBG2, MLKL, ANP32A, DPEP1, METTL4, PRAMEF12, KBTBD2, TCF15,
CUX2, CYP4F8, CELA1, ITGA1, MCTP1, MTR, TMEM121B, ESYT2, PROK1, ZNF213, KCND1, UCN2, FER1L6-AS2, IFITM5, CSH2, TMEM213, ICAM2, MNDA, LOC493754, OTUD6A, HBZ, CORO2B, BIN3-IT1, WWTR1-AS1, GNGT1,
OGFR, SACK1A, TNFSF8, PAQR6, CARM1, LINC01551, MYO1G, RPL24, SLC39A14, GIPR, TPT1P8, RAC2, ACP4, PRY2, HBE1, RAB3D, TMEM174, CSN1S2AP, ZNF812P, LAT, CA1, VAMP5, LINC01096, HMGA2, ANGPTL8,
RASGRP3, INPP5D, EME2, FMNL2, C5orf46, FAM138F, AKR1C6P, WFDC10B, KCNE3, ARHGAP30, LBX1, CD53, FYB1, LINC01144, CSF2RA, CLDN23, CTRB2, NIBAN2, BCL6B, PCDHB16, IRGM, ITGAX, DCHS1, LCE2A, ST18,
RGS18, LOC730183, CDK11B, KRTAP1-4, BMP15, FAM124B, ZNF345, OR2T34, ANP32B, DIPK2B, KRTAP5-1, CSNK1D, LAMB1, CDK11A, SF3B4, DPP4, ALOX12, TIPE2, RPS9, CASZ1, PALM3, ZNF826P, IFNL1, GNGT2, CASP16P,
SET, FLI1, RC3H1, CLDN5, SLAMF9, TNS1, MMP21, TMED6, ZNF236, MARF1, NPVF, SPATA25, ECSCR, HDHD5-AS1, IL6R, MAB21L4, DICER1, PIK3R2, MYOZ2, OR2V2, PCDHB3, ELF2, ZSCAN21, IQCF2, KCNJ8,
FLJ42393, TMEM37, HCK, MN1, FAM107B, SMCR5, WAS, BIN1, OR52B4, DEFA3, OLFML3, MSRA, FOLR2, C9orf163, MYMK, ADGB, DNAAF8, OR1E1, KRT1, PRDM1, WDR87, LINC00115, KRT24, C11orf21, PZP,
SPART-AS1, CHAF1A, E2F4, TPP2, LOC100129455, REXO1L1P, WNT3A, CD300A, MYH14, COL14A1, TYROBP, TNXB, MYL2, ZNF550, COL9A3, RREB1, FCER1G, ADTRP, PTCRA, LSM12, RPL29P2, CLEC4E, LOC339059, ADRA2A, PPBPP2,
SERINC5, RPL19, ATAD2B, TLR10, PAK2, RRM2, SREK1, KRTAP21-2, C20orf144, LINC00917, CH25H, LOC284825, CA5A, BUD23, CEACAM6, NRTN, LY96, LINC00670, KISS1R, RAB13, TMEM151A, HIVEP1, RTP5, A2ML1, ZBED11,
KCNQ1, RPS26P11, EIF5B, DSCAM, APBA3, ZNF841, ZNF107, NFIX, BMS1, BAZ2A, TEK, ALOX15, LCK, GIMAP4, CDX4, CYBB, NCBP1

Low expression (421):
CTSLP6, CTSL, SNTA1, RAB36, ANKRD6, NR3C2, AP5S1, CEPT1, CDC42EP4, ISOC1, NADK2, AMFR, CTSL3P, TARS1, CFAP144P1, LINC00937, NKIRAS1, CABCOCO1, SPATS2L, SLC35G2, ST6GALNAC5, MED29, PPP2CB, TTC8, EPDR1,
MORN1, PDRG1, SUGCT, FAM185A, FBXL9P, NRP2, CCT4, KLF12, DYNC2I2, ZCCHC18, PSMA6, STOX2, H4C3, COXFA4, LOC729732, CDK14, TMED1, TTC19, TMEM42, RTL1, BMAL1, NLK, LOC728327, SCCPDH, PRKRA,
CPNE2, FGF2, C1QTNF2, NELL1, MMAB, PNMA1, VDAC2, SPMIP6, CENPO, MIPEP, OGFOD2, LINC00467, EEF1A1P24, DRC1, ZMYM4, ERCC2, FAM86B3P, ORAI3, PABPC5, HSPA8, MTARC2, ACTG1, GH2, LYRM9, OAT,
SORCS2, PI4K2B, RBBP7, CFAP119, AK8, MAP1LC3BP1, TNFRSF13C, PSMB4, DONSON, LYRM2, PGAM1P8, CAMKMT, ZNF837, TPST1, CSPG5, TMEM106C, ZNF76, SRP14, ESPNL, TNFAIP1, NUP214, SNHG10, SPOUT1, SLIRP, MYL6,
EPHX2, NUDT2, ZNF778, SLC39A9, PHYH, C2orf72, LOC613038, STBD1, ATG7, YWHAQ, DIS3L, SPRING1, TMEM64, CXXC4, TBX21, LOC646050, MAD1L1, GPR39, NUP62CL, OIP5-AS1, NR1H3, TSC22D3, SYAP1, PAQR4, PRMT6,
CCT2, HTR2A, SBF2, HSPE1, ORC3, CROT, CENPS, GORASP2, OR13H1, PMS2, TMEM107, MTUS1, EIF3J-DT, DHRS7, LHPP, SEPHS1P4, DERL1, ATP1A1-AS1, MTTP, LINC00339, MTERF2, HECTD3, REXO2, REPS2, CEACAM22P,
ATP10D, CENPVL1, KASH5, ATP5MK, SLC25A10, KAT5, ZRANB3, SPAG16, GALNT7, ARID5B, TLK1, RDH11, COA3, SLC24A3, EEF1A1P9, ACSM1, RNLS, URM1, UBL5, TJAP1, RGS20, CNIH1, PPARGC1A, MYF6, CHAC2,
SLC25A21-AS1, CFAP410, LOC100132304, CDO1, SIRT3, CDC25B, MSTN, DUS2, TMUB2, ELFN1, HOXC11, BAG2, SMPD2, RIBC1, NUDT10, AVPI1, PIH1D2, GLRX3, CLDND2, PRUNE1, SPRED1, SLC4A4, DRC9, PTGFR, TRAPPC2L,
MDH1B, PGAP3, FAM47E, FAM222A, SOD1, ANAPC7, KLHL21, MAIP1, SPATA18, LRRC34, IQSEC1, COQ7, TMEM231, ARL6IP1, OAZ1, RNF175, LANCL2, CPEB1, PEX7, OR13C8, SELENOH, ZNF713, DCUN1D2, GNS, FAM201B,
CHMP2B, C1orf210, RRAD, THAP10, MRM2, MEST, STK39, SDC2, PRDM11, POLR2C, IFT122, LCTL, CYSTM1, ARHGEF40, C19orf12, FABP1, SNX17, SUV39H1, SUOX, LINC00471, SDHA, NBPF4, PRLR, IQCC, NMD3,
CRISPLD1, ANKRD29, IQCK, STARD3NL, MLF1, NUP210, AGBL5, BTBD1, PPP2R2D, BBS4, ZNF391, LOC729973, HDLBP, TRMO, KLHDC8B, PLXNC1, LOC653513, SFI1, ANAPC13, SLC25A40, MACIR, CTSO, UBC, GPT2, FN3KRP,
NSUN7, GGCX, RHOBTB2, FAM8A1, FBXO43, ACAD9, FAM182B, TSPAN19, KTN1-AS1, MORN5, NDN, C1S, ZNF19, TSNAXIP1, FAM167A-AS1, FBXW9, PPM1K, VPS33B, RDH12, ANO9, FITM2, EXD3, DHRS4-AS1, NDUFB6, PTH2R,
WHR1, LUZP1, NAA38, PPP2R3C, ETV1, PROCA1, CCDC159, RABGEF1, MYL9, MTCH1, GPR88, DXO, ASB1, RIOX2, PRM2, GLT8D2, THEM4, MAGED1, NUBPL, CMBL, NXPE2, SOCS3, HES5, REG1B, TBC1D22B,
PLEKHJ1, DPM3, PGK1, ACTR3C, SLC25A27, ALDH3B2, FAM86B1, CASP3, SETD9, SERAC1, STARD7-AS1, PIAS3, PLPP1, PSMG1, RLIG1, TFCP2, FANCG, CCDC74B, MTFR1L, GCAT, PROX1, CHID1, PM20D2, FUT8, PIGY,
LOX, AGT, PSMC2, KCTD8, TIMM8B, PGAM2, RPS19BP1, CARINH, OXR1, AURKAIP1, NUDT16L1, DNAH14, ARMC9, VOPP1, IL11RA, NSDHL, MAMDC2, TNMD, PPP1R12C, FAM13C, ADAMTS1, MORF4L1, RETSAT, MAGED2, EEF1E1,
ST20, MCM4, HACL2, LINC-PINT, TSR3, DOLK, HSD17B7P2, INPP1, VKORC1L1, ZNF696, UBAP1, SLC25A43, ST20-AS1, GSTM1, HOOK2, GADD45GIP1, GFM2, CDK5RAP1, OR4K1, FARSA, TSPAN3, SKP1, MRPS31, ASB15, GALNT6,
NKX6-3, RPE65, KLHL4, TUBB4B, CDK10, PSMB1, MLH1, SLC7A3, GNPTG, POLD3, ROBO3, CRABP2, DTD1, UQCRFS1, GABARAPL2, DAAM1, SACS, DNAAF5, AADAT, MVK, MTMR11
